# PMC7605436-41388 2020 1465 MOESM15 ESM.docx-0-Supplementary Table 7 PCR Primer Sequences For ERBB Receptor Ligand And Target Gene Expression Analysis Intron Spanning EGFR

Organism: Homo sapiens
Source: Enrichr library Rummagene kinases
Set type: gene sets mined from supplementary tables of open-access papers
Resource: https://rummagene.com/

Genes (12):
AREG, EGFR, ERBB2, ERBB3, ERBB4, EREG, GAPDH, KRT14, KRT6A, KRT6B, KRT6C, SOX9

Study: PMC7605436
